# miR-346

Organism: Homo sapiens
Source: TargetScan Human 7.2
Method: predicted from conserved seed matches in 3' UTRs; 8mer sites are usually the strongest, then 7mer-m8 and 7mer-A1

Predicted targets whose best site is 7mer-a1 (51):
- KIF1B (kinesin family member 1B)
- ITGBL1 (integrin subunit beta like 1)
- UNC13A (unc-13 homolog A)
- KCNC3 (potassium voltage-gated channel subfamily C member 3)
- TBC1D13 (TBC1 domain family member 13)
- BNC2 (basonuclin zinc finger protein 2)
- SOX12 (SRY-box transcription factor 12)
- ANKRD52 (ankyrin repeat domain 52)
- NACC2 (NACC family member 2)
- ABHD18 (abhydrolase domain containing 18)
- MYO5A (myosin VA)
- CENPP (centromere protein P)
- NRG2 (neuregulin 2)
- ZBTB16 (zinc finger and BTB domain containing 16)
- ENSG00000258881
- HOXA10-HOXA9 (HOXA10-HOXA9 readthrough)
- CNOT2 (CCR4-NOT transcription complex subunit 2)
- C2orf72 (chromosome 2 open reading frame 72)
- CA7 (carbonic anhydrase 7)
- MRPS35 (mitochondrial ribosomal protein S35)
- IKZF3 (IKAROS family zinc finger 3)
- PHLDA3 (pleckstrin homology like domain family A member 3)
- MEX3C (mex-3 RNA binding family member C)
- GRIN1 (glutamate ionotropic receptor NMDA type subunit 1)
- EPB41L1 (erythrocyte membrane protein band 4.1 like 1)
- TMEM41A (transmembrane protein 41A)
- KPNA4 (karyopherin subunit alpha 4)
- CCNL1 (cyclin L1)
- CAPZB (capping actin protein of muscle Z-line subunit beta)
- RNASEH2C (ribonuclease H2 subunit C)
- CHDH (choline dehydrogenase)
- BAZ2B (bromodomain adjacent to zinc finger domain 2B)
- HRK (harakiri, BCL2 interacting protein)
- LARP4B (La ribonucleoprotein 4B)
- ARSB (arylsulfatase B)
- HOXD9 (homeobox D9)
- PTCHD1 (patched domain containing 1)
- KCMF1 (potassium channel modulatory factor 1)
- ROCK1 (Rho associated coiled-coil containing protein kinase 1)
- RGP1 (RGP1 partner of RAB6A GEF complex)
- UBE2F (ubiquitin conjugating enzyme E2 F (putative))
- HK1 (hexokinase 1)
- TP53INP2 (tumor protein p53 inducible nuclear protein 2)
- ACVR2B (activin A receptor type 2B)
- SELENOK (selenoprotein K)
- EXT2 (exostosin glycosyltransferase 2)
- CACNA1I (calcium voltage-gated channel subunit alpha1 I)
- RAPGEF1 (Rap guanine nucleotide exchange factor 1)
- NRARP (NOTCH regulated ankyrin repeat protein)
- LRRC4C (leucine rich repeat containing 4C)
- PRMT7 (protein arginine methyltransferase 7)

Predicted targets whose best site is 7mer-m8 (42):
THG1L, PLN, WNT9A, MTMR3, SMAD3, SENP5, ENSG00000258674, SPPL2A, TLX1, NPAS4, ZNF865, GPR4, SPOUT1, SAMD12, KLF7, MAN1C1, AJAP1, LINC02914, SP7, SCML4, LRP6, KMT2D, PCP4L1, UBD, SPRY3,
CALN1, IGF2BP1, ANKRD65, KLHL18, GINS2, OSER1, PRRC2B, LIF, KLHL31, ZNF609, KIF5C, CREB1, CYB561D1, UCK2, ECE2, SERPINH1, LRP4

Predicted targets whose best site is 8mer (101):
- MRTFB (myocardin related transcription factor B)
- KIAA1958 (KIAA1958)
- PPP1R9B (protein phosphatase 1 regulatory subunit 9B)
- AP5M1 (adaptor related protein complex 5 subunit mu 1)
- NCDN (neurochondrin)
- RIMS2 (regulating synaptic membrane exocytosis 2)
- ARHGEF40 (Rho guanine nucleotide exchange factor 40)
- SORCS3 (sortilin related VPS10 domain containing receptor 3)
- PGK1 (phosphoglycerate kinase 1)
- POMGNT1 (protein O-linked mannose N-acetylglucosaminyltransferase 1 (beta 1,2-))
- SLC38A4 (solute carrier family 38 member 4)
- PRICKLE2 (prickle planar cell polarity protein 2)
- ITGA8 (integrin subunit alpha 8)
- UTP6 (UTP6 small subunit processome component)
- LIMD2 (LIM domain containing 2)
- KCNA3 (potassium voltage-gated channel subfamily A member 3)
- CITED2 (Cbp/p300 interacting transactivator with ED-rich tail 2)
- HDX (highly divergent homeobox)
- HS3ST3B1 (heparan sulfate-glucosamine 3-sulfotransferase 3B1)
- ETV6 (ETS variant transcription factor 6)
- ZBTB8B (zinc finger and BTB domain containing 8B)
- DGKH (diacylglycerol kinase eta)
- PPP1R16B (protein phosphatase 1 regulatory subunit 16B)
- AGO2 (argonaute RISC catalytic component 2)
- ZNF664 (zinc finger protein 664)
- MAMDC4 (MAM domain containing 4)
- TMED7-TICAM2 (TMED7-TICAM2 readthrough)
- NODAL (nodal growth differentiation factor)
- FAM131A (family with sequence similarity 131 member A)
- PAFAH2 (platelet activating factor acetylhydrolase 2)
- LIN54 (lin-54 DREAM MuvB core complex component)
- SF1 (splicing factor 1)
- POU2F1 (POU class 2 homeobox 1)
- GTPBP1 (GTP binding protein 1)
- ZC3H12C (zinc finger CCCH-type containing 12C)
- CCDC144A (coiled-coil domain containing 144A)
- CADM3 (cell adhesion molecule 3)
- ATP8B4 (ATPase phospholipid transporting 8B4 (putative))
- IER5 (immediate early response 5)
- MOCS2 (molybdenum cofactor synthesis 2)
- RBMX (RNA binding motif protein X-linked)
- HOXA7 (homeobox A7)
- PURG (purine rich element binding protein G)
- USP6 (ubiquitin specific peptidase 6)
- PHC1 (polyhomeotic homolog 1)
- WNT9B (Wnt family member 9B)
- PTPN5 (protein tyrosine phosphatase non-receptor type 5)
- IL20RA (interleukin 20 receptor subunit alpha)
- CPSF7 (cleavage and polyadenylation specific factor 7)
- BCL6 (BCL6 transcription repressor)
- ZNF526 (zinc finger protein 526)
- GSK3B (glycogen synthase kinase 3 beta)
- MMD2 (monocyte to macrophage differentiation associated 2)
- CAND1 (cullin associated and neddylation dissociated 1)
- CCSAP (centriole, cilia and spindle associated protein)
- ZNF423 (zinc finger protein 423)
- ENTPD1 (ectonucleoside triphosphate diphosphohydrolase 1)
- FBXL2 (F-box and leucine rich repeat protein 2)
- HNRNPA1 (heterogeneous nuclear ribonucleoprotein A1)
- NLGN2 (neuroligin 2)
- FGF7 (fibroblast growth factor 7)
- NCOA7 (nuclear receptor coactivator 7)
- NALF2 (NALCN channel auxiliary factor 2)
- NFAM1 (NFAT activating protein with ITAM motif 1)
- SRSF10 (serine and arginine rich splicing factor 10)
- KCNC4 (potassium voltage-gated channel subfamily C member 4)
- TRAF4 (TNF receptor associated factor 4)
- RIMKLA (ribosomal modification protein rimK like family member A)
- NMT1 (N-myristoyltransferase 1)
- SFRP4 (secreted frizzled related protein 4)
- HES7 (hes family bHLH transcription factor 7)
- WNT2B (Wnt family member 2B)
- ARK2C (arkadia (RNF111) C-terminal like ring finger ubiquitin ligase 2C)
- NUDT13 (nudix hydrolase 13)
- CSNK1D (casein kinase 1 delta)
- BMP8B (bone morphogenetic protein 8b)
- SHANK2 (SH3 and multiple ankyrin repeat domains 2)
- MFSD2A (MFSD2 lysolipid transporter A, lysophospholipid)
- ZFC3H1 (zinc finger C3H1-type containing)
- NFIB (nuclear factor I B)
- MBNL1 (muscleblind like splicing regulator 1)
- SZRD1 (SUZ RNA binding domain containing 1)
- NDST1 (N-deacetylase and N-sulfotransferase 1)
- GOLGA7B (golgin A7 family member B)
- ZDHHC13 (zDHHC palmitoyltransferase 13)
- XKRX (XK related X-linked)
- PEG10 (paternally expressed 10)
- ASB6 (ankyrin repeat and SOCS box containing 6)
- RTN2 (reticulon 2)
- PDZD4 (PDZ domain containing 4)
- LHX6 (LIM homeobox 6)
- MEMO1 (mediator of cell motility 1)
- KCNH6 (potassium voltage-gated channel subfamily H member 6)
- RDX (radixin)
- SPRYD7 (SPRY domain containing 7)
- GID8 (GID complex subunit 8 homolog)
- RNF19B (ring finger protein 19B)
- NCKAP1 (NCK associated protein 1)
- PPIL6 (peptidylprolyl isomerase like 6)
- KLHL3 (kelch like family member 3)
- UEVLD (UEV and lactate/malate dehyrogenase domains)
